# mitotic spindle midzone

Organism: Dictyostelium discoideum
Source: Gene Ontology annotations
Aspect: cellular component
Evidence codes: IBA biological aspect of ancestor; IDA direct assay

The area in the center of the anaphase spindle consisting of microtubules, microtubule bundling factors and kinesin motors where the spindle microtubules from opposite poles overlap in an antiparallel manner.

Genes annotated directly (4):
- ctxA (actin binding protein): is active in, IDA PMID:10801438
- DDB_G0280249 (hypothetical protein): is active in, IBA
- DDB_G0284219 (hypothetical protein): is active in, IBA
- kif10 (kinesin family member 10): is active in, IBA

Identifier: GO:1990023
Parent terms: is a spindle midzone; part of mitotic spindle
